mmu-miR-669h-3p
Mus musculus, Enrichr library TargetScan microRNA 2017

Set type: predicted targets of a microRNA
Resource: http://www.targetscan.org/

Genes (1905):
Zfp507, Slitrk4, Dcx, Acsl4, Scn4a, Nicn1, C1ORF216, Gpr155, Lnx1, Ppm1h, Myo1d, Hook1, Rasal2, SI, Tor1b, Wipf1, C18ORF63, Slc44a1, Cpeb2, Map3k2, Lrrc8d, Sos1, Ccn4, Mapk1, Fndc1,
C8ORF4, Rnf103, Rnf125, Caskin2, Zfpm2, Znfx1, Secisbp2l, Vamp4, Adam9, Zc3h12c, Atxn7l1, Serpinb8, Frzb, Fbrsl1, Cldn1, Ednrb, Cngb3, Ldah, En2, Nsun4, Plekha3, Fbxo8, Ubxn2b, Hdac2, Csnk1e,
Dsc1, Pabpc5, Zfp800, C11ORF45, Dr1, Hnrnpc, Lman2l, Kcnj3, Cabp7, Fam13c, Ints6, Zbtb43, Coch, Zfp746, Ubfd1, C5ORF47, Kcnv2, Npy5r, Pcdh9, Gask1b, Senp7, L3mbtl3, Asb1, Atp6v0a2, Tes,
C3ORF58, Tceal1, KIAA0825, Csrnp1, Myo5a, Tspan2, Atg4c, Kcna7, Mef2a, Ppm1f, Clvs1, Tmem236, Lrrc51, Peds1, Nup98, Tmeff1, Polr3g, Abcc4, Uspl1, Acadl, Rab27b, Galnt1, Uts2b, Dgkb, Nr3c1,
Usp25, Htt, Stx7, Ppp1r3c, Stx1a, Acvr1c, Ipo5, Ccdc71l, Nrbf2, Fermt1, Pabpc1l2b, Spred1, Cntnap3, Ncam2, Bmp3, Prrc1, Ammecr1, Scn4b, Apbb2, Mtdh, Nol6, Cemip, Grin2a, Ldha, Reps2,
Smarca5, Gipc3, Mib1, C5ORF64, ZNF831, Elmod1, Adra2a, Chl1, Tppp, Zdhhc8, Sun1, Prkab2, Spdya, AQP10, Ube2h, Chrdl1, Tia1, Satb2, Kctd2, Shc4, Sik1, Cdc42bpa, Ncoa7, Acbd6, Ankrd13c,
Faxc, Sirt1, Ppm1a, Slc6a19, Clrn1, Esyt3, Slco3a1, Axin2, CES2, Ip6k2, Tspyl1, Stx17, Tceanc2, Napepld, Dlat, Cab39l, Riox2, Arglu1, Septin10, Wdr76, Rab21, Enkur, Rsph4a, Tfec, Smc5,
C1ORF27, Paxbp1, Trpm8, Gpc5, Rpp25, Sf3b3, Cybrd1, Pds5a, Chm, Mbtps1, Mall, Hnrnpll, Mob3b, Tmem167, Htr1f, Prr35, Mecp2, Deup1, Otx2, RNF103-CHMP3, Stx6, Rnf141, Nufip1, Slc35f4, Tox4,
Gdap1, Ttc3, Smad1, Faap20, Ifna1, Lpl, Baz2a, Borcs5, Ythdf3, Ahr, Pdgfd, Larp1b, Klf13, Uqcrq, Caprin1, HHLA2, Ophn1, Armc8, Gpd1l, Slc43a1, Gfap, Tceal8, Appl1, Ip6k1, Ldb3,
Papola, Spdyaos, Ski, Cacng3, Trim9, Aqp4, Adam12, Fbxl3, Foxp1, Mal2, Sorl1, Zfp277, Golga7b, Rmnd5a, Arhgef26, Ncbp1, Ankrd6, Aldh1a3, Best3, Kcnh2, Ppp2r5e, Metap1, Prr27, Plekha8, Xkr5,
Ppp3ca, Ncmap, Dcdc2a, GTF2H2C_2, Sgms2, Dse, Flt1, Tgfbr2, Rps6kb1, Prox1, Slc44a3, DEFB119, Dyrk2, Kcnq3, Podxl, Cops2, Sc5d, Fkrp, Ca1, ZNF674, Pde7a, Btbd2, Ncoa1, Gclm, Il18r1,
Asb5, Trpa1, Trim2, Pcdha12, Abce1, Ctnna2, Gtf2h2, Kdm2b, Uevld, Hs2st1, Samd5, ZNF25, St8sia4, Nsun3, Josd1, Ccdc68, Nalf2, Fmr1, Map2k6, Ppp1r3b, Atp11a, Megf9, Tmem121, Trim8, Oprm1,
Krabd3, Sgpp2, Epha10, Agpat3, P4hb, Uxs1, Efhc2, Pfn2, Mpeg1, Dip2a, Snap25, Ptpn12, Arb2a, Clec4f, Isca1, Bpnt1, Tpd52l1, Mtf1, Ano5, Adhfe1, Ino80d, Hoxd1, Eya1, Golga1, Crebzf, Ism2,
Neurod4, Pura, Tnfsf4, Gid8, Nfia, Lyrm2, Cnnm1, Atp6v1c1, Fastkd2, Sh3tc2, Qser1, Mmp14, Stk38l, Smc2, Npepps, Fzr1, Ears2, Mov10l1, Msrb3, Setd6, Dyrk4, Tbc1d12, Gnrhr, Ap3b2, Vwa5b1,
Rtl3, Tnik, Wbp1l, Kctd6, Vma21, Hdx, Rassf8, Taf1b, Cd84, Fbxw7, Arl6ip6, Th, Minar1, Lrrc8b, Rbm28, Fmnl2, Usp51, Ino80c, Prtg, Zfp62, Thbs1, Rnls, Dennd10, Usf3, Lypla1,
Smim3, Trmt10a, Zfp516, Svip, Map7d3, Tnrc6a, Mgat4b, Grip2, Srd5a3, Mbtd1, Sec23ip, Ppil1, Stk10, Commd8, Nanos1, Myrip, Sox6, Fam168a, Cwc15, Gabrb2, Foxn3, Trappc2, CFHR5, Zbtb24, Ubqln2,
Arhgap26, Ntm, Ank3, Maf, Elavl2, Grem1, Foxp2, Cramp1, Syt1, Abat, Nfkbiz, Vapb, Rapgef2, Gal3st3, Plscr4, Utp3, Trmt9b, Rsrc2, Peli3, Aga, Vps36, Alpk3, WASHC2C, Eif1ax, Cox15,
Kctd12, Cyb5d1, Stx12, Pold3, Stam, Lrtm2, Glcci1, Cux2, Trak2, B3gnt5, Tfdp2, Fabp2, Pdk3, Shroom2, Ppfia1, Mbnl1, Agfg1, Tmem64, Lmo4, Slc25a12, Slc24a2, Zwilch, Haus6, Neto1, Ubr7,
Tacc2, Gripap1, Azi2, Tcf7l2, Rin2, Fam117b, Tek, C11ORF86, Adgrl3, Ubxn7, Tmod3, Slc38a7, Rsbn1, Chst11, Gabra6, Rab11a, Bicd2, Trim26, Zic2, KRTAP4-12, Prrc2c, Antxr2, Mrpl35, Mapre2, Socs4,
Tmem183a, Morc3, Acvr2b, Pcdh7, Abl2, Mob4, Prickle1, Bpnt2, C15ORF59, Zfp146, Slc30a10, Runx1t1, A4gnt, Rab6a, Acsl6, Mkx, Gabrg1, Ddn, Sh3bp5, Septin11, Ptp4a1, Dnajc15, Fbxo28, Wasl, Bicd1,
Syn2, Fndc7, Pik3r6, G6pc1, Sec61a2, Fgf5, KIAA1324, Agbl3, Gtpbp2, Srgap3, St18, Phyhipl, Brd4, Cltc, Mfap4, Saxo2, Naa25, Rrad, Kcna6, Etv5, Aff4, Egflam, Cd164, Tmem169, Fan1,
Esyt2, Usp32, Xkr8, Acbd7, Hif1an, DAZ4, Pcdha10, Zfp24, MFSD4B, Rgn, Ptpn1, Hoxa9, Slc4a4, Crem, Sh3bgrl2, Pde3b, B3galt2, Trafd1, Triqk, Mturn, Cdk17, Vgll3, Pcdh11x, Cpne8, Serbp1,
C1galt1, Kif5b, Slc35b4, Arhgef38, Slc39a8, Rbmxl2, Casp9, Spry3, Elf4, Ttpal, Cnot7, Il36g, Arl4a, Azin1, Wipf3, Mpc2, Cep170, Kansl1, Foxn2, Abi1, Cxcr5, Mgll, Fzd3, Cdh17, Smcr8,
Amer2, Tcf12, Plrg1, Tapt1, Ireb2, Yaf2, Apc, Pabpc1l2a, Capza2, Tbx18, Nsd2, Hebp1, Rnf43, Kpna3, Ppp1cb, Wdr33, Bend4, Dpy19l2, Ntn1, DAZ3, Rnf6, Api5, Ddx3y, Serp1, Pcdha9,
Znhit6, Spry4, Klhdc2, Pnma8a, Ubtf, Rab3c, C8ORF34, Bdnf, Tor1aip2, Mpped2, Mylip, Setdb1, Prepl, Atg4a, Rab37, Lrp1b, Nfyb, Cep85l, Tspyl5, Elf2, Shisa9, Grb10, Impg2, Sh2d1a, Mmp13,
Frmpd4, Rnd3, Asxl2, Gtf3c2, Il20ra, Cand1, Reep2, Golga3, Commd10, Nfasc, Cntn4, Rnase4, Vtcn1, Bend7, Mbd1, Dchs2, Slc25a15, Rpn1, Atp2b3, Spred2, Seh1l, Nodal, Ppp1r15b, Entpd1, Gls2,
Ctnnd2, Npr3, Tbl1xr1, Tab2, Slc12a1, Mon2, KIAA1217, Raver2, Bgn, Adamts9, Sparcl1, Msl2, Ccdc88a, Snca, Zfp770, Ap2b1, Pi4k2a, Tgoln2, Zzef1, Rbm33, Hnrnpa0, Naip1, Unc119, ZSCAN31, Raph1,
Ywhaq, Herpud2, Mier1, C7ORF73, Gca, Csgalnact2, TPD52L3, Wrn, C6ORF62, Fam171a1, Epha1, Fzd10, Far1, Afdn, Denr, Lcorl, Rnf217, Fpr2, Ube2d3, Ccdc93, Usp46, Slitrk5, Ppfia2, Gpat4, Dhx15,
Atg3, Sec24a, Hipk1, Cpsf6, Npy1r, Ap1ar, Ranbp10, KIAA0040, Gdap2, Gria2, Sar1b, Angpt2, Mageb6-ps, Tmtc1, Wtap, Hagh, Prr5, Pnn, Srsf3, Plagl2, Ipo7, Dusp4, Wasf2, Sema6d, Mapk1ip1l,
Slc25a53, Negr1, Fubp3, Themis, Agmo, Cdcp1, Mrap2, Acox1, Acox2, Mphosph6, Rhobtb3, Tex12, Kctd16, Ranbp9, Pabir2, Gldn, ZNF793, Tm6sf1, Nfkbie, Synrg, Sh3kbp1, Tmem61, Nap1l1, Syf2, Dennd1b,
Sema5a, Mtmr12, Atp13a3, Ostc, Ak2, Cirbp, CXORF36, Mpi, Psd3, Slc25a2, Dsg2, Banp, Ccnb3, Ubr1, Serinc3, Smad9, Sp3, Osbpl6, Nalf1, Sfrp1, Slc39a10, Trp53inp1, Pfkfb3, Zbtb5, Adam22,
Osbpl3, Calm2, Uchl5, Cep68, Emc4, Scai, Gtf2i, Baiap2, Hpgd, P2ry10, Itpr1, Arl13b, Dnajc5, Aff3, Cd274, Cyria, Rap2b, Ubash3b, Slc27a1, Kbtbd12, Pgap1, Mitf, Vps13a, Cdkl2, Slc25a43,
Ing5, Lamtor3, Stoml3, Usp33, Glrb, Dennd6a, Tbc1d2b, Nde1, Slc24a1, Plekha1, Rexo4, Nrxn1, Iglon5, Bcl2, Nr0b1, Gsk3b, Pou2f1, Uvrag, Ythdc2, Mro, STAG3L4, E2f3, Canx, Serinc2, ZNF292,
Ptpn21, Cripto, Epc2, Haus2, Mfsd6, Lin9, Usp44, Slmap, Armc2, Daam1, Sv2b, Syn3, Arhgap32, Ddx20, Insyn2a, Mmgt1, Ssx2ip, Antxr1, Pcdha6, Tmem132d, Med13, Ppp2r5c, Rgs4, Slc28a3, Gucy1a1,
Hnrnpd, Foxo3, Cldn16, Dgcr8, Erbb4, Prkaa1, Rab3b, Nrarp, Apip, KIAA1324L, Mtx3, Klhl5, Dhfr, Thsd7a, Mmd, Kif3c, Nrsn2, Efcab7, Ulk1, Pax6, Qki, Fndc3a, Kif21b, Dicer1, Lmln,
Zmym2, Pabpc4l, Zfp711, Ift57, Tmem184b, Pak5, Col1a2, Fgf12, Galnt7, Stau2, Slc5a7, Sptlc3, Flrt2, Egr3, Chd9, Brd1, Dazap2, Vsig1, Ube2l3, Fat2, Jph4, Casp6, Rerg, C6ORF106, Pcdha1,
Xylt1, Nbea, Hnrnpa2b1, Tgfbr3, Taok1, Cplx2, Prickle2, Vps13c, Sox11, Relch, Aff2, Rab20, Plcb1, Atp7a, Taf7l, Pdp1, Zfp512b, Nhs, DAZ1, Cd9, Med13l, Col19a1, Epha4, Mob1b, Dcaf12l1,
Rhbdd1, Ccp110, Zfp704, Parm1, Zdhhc3, Tmem168, Hivep2, Dach1, Ash1l, Npr2, Pwwp3b, Calml4, Atad2, Epb41l5, Tram1, Galnt13, Rictor, Xpo5, Slc5a12, Pfkfb2, Srpk2, Lrrc14, Gspt1, Nfkb1, Zfp322a,
Tmprss11f, Fhip2a, Mme, Uaca, Ptpn3, Ccdc186, Nr2e1, Supt7l, Ctxn3, Baz2b, Dnm3, Prrg4, Glipr2, Cux1, Ro60, Wsb1, Pcdha3, Adamtsl3, Erp44, Fut9, Cers2, Enpp1, Tacc1, Scn2a, Rspo3,
Tjp1, Thy1, Kcnk10, Eif5a2, Dcun1d5, Fads1, Soat1, Chst15, Hic2, Lhfpl3, St8sia2, Tfap2c, Capstert, Tnni1, Plaa, Camkk2, Capn7, Peak1, Csmd3, Adamts5, Lipg, Prph, Matn3, Zkscan7, Wipf2,
Lmx1b, KIAA1755, Iqch, Pde10a, Pakap, Papolg, Nfya, Scn7a, Fmo2, Crebbp, Zc2hc1a, Prlr, Cd55, Mmd2, Cpeb4, Agfg2, Rhot1, Adnp, Zfp592, Farp1, Rab34, Phf14, Pkhd1, B4galt6, Phf20l1,
Zc3hav1, Sipa1l2, Jph3, Lpp, Stox1, Zdhhc21, Igf2bp1, C7ORF49, Add1, Slc26a7, Kmt2e, Arl4c, Cnn3, SSX2B, Kif1b, Agap1, Mzt1, Insl6, Sec24b, E2f7, Zswim5, Cyp20a1, Slc7a14, Aldh16a1, Zfp3,
Ctps1, Cep135, Arhgap5, FAM133A, Cadm2, Hs6st3, Chd6, Lyve1, Tcf21, ZNF644, Prpf40a, Dpy19l4, Caln1, Epha5, Gpm6a, Zfp667, Flvcr1, H6pd, Xpr1, Odf2l, Ptprc, Amd1, Edil3, Pdcl, C15ORF54,
ZNF395, Ddx3x, Bmpr1a, Fgfr1op2, Slc7a11, Fzd1, Mfn2, Kcnma1, Nid1, Zc3h4, Psme3, Gnat1, Acsl3, Rad51d, Sdr42e1, Ikzf2, Sepsecs, Cd19, Zfp518a, Bmpr2, Gpr83, Heg1, Pcdhac1, Sox7, Fbxl17,
Asb9, Zc4h2, Ascc3, Tmf1, Prkn, Slc5a1, Unk, Syt14, Tcerg1, Ankrd13a, Cys1, Rprd1b, Vcl, Gabrg2, Steap2, Pdpr, Robo2, Tmem74, Nsun6, Msl3, Mical3, Poli, Slc6a1, Rnf138, Golt1b,
Hdac7, B2m, Ipmk, Prkcz, Cped1, Efr3a, Srp14, Pou3f2, Apaf1, Ano6, Lancl1, Camk2g, Ccdc6, Adcy7, Fbxo45, Phactr2, Rab3gap2, Prkaa2, Polk, Lgsn, Grhl3, Foxc1, Pgpep1, Rc3h1, Socs6,
Dsc2, Naa38, Tmem182, Mbnl2, TMEM257, Spire1, Ackr4, Cyp1b1, Snapc3, Hoxd8, Vcpip1, Muc21, Slc25a27, Pcdha2, Fkbp7, Strn, Spats2l, Nkain2, LINC00598, Exd2, Apobec4, Nr1d2, Ppp2r2b, Srsf7, Slc23a1,
Cotl1, Csf3, SSX5, Trappc13, Dpp4, Kidins220, Pcdha5, Tmem33, Trim23, Rock1, Agps, Syde2, Slc13a2, Dner, Sel1l, Map6d1, Xtbd1, Btbd3, Bmpr1b, Tmpo, Paip2b, Ifna16, Oat, Fryl, Zfyve16,
Zeb2, Ado, Senp5, Txndc16, Cul4b, Mob3c, Vps26a, Tg, Gjc2, Ptpn14, Cep20, Onecut2, Zc3h7b, Lrit2, Synpo2, Abcc5, Abcc9, Unc13b, Impact, Xk, Paqr8, Slc9a6, Sp1, Sfxn5, Rap1b,
Nol7, Hmga2, Ntrk2, Nxt2, Myct1, Pter, Wnt5a, Cnksr3, Lsm14a, Ccdc126, Mrpl52, Vstm4, Neil3, Stpg1, Dlg2, Spef2, Scara3, Polr2m, Cd2ap, Wdr45b, Lynx1, Mxi1, Rbmx, Asph, Lrrc31,
Dst, Prss35, Pld1, Fam120c, Ypel1, Tnrc18, Vps37a, KIAA0368, ZNF248, Sptbn1, Dnajc27, Robo1, Cdk12, Stard7, WASHC2A, Hdac8, Tmprss11e, Miga1, DCAF16, Vezf1, Sesn2, Smarca1, Crppa, Abcc3, Prmt8,
Twf1, Zdhhc15, Plxna4, Cables1, Slc6a14, Kansl2, Txlng, Wwp2, App, Dpyd, Zpbp2, Tnfrsf19, Nwd2, Cbx3, Nrip1, Chmp3, Fech, Setd7, Ldlrad3, Kitl, Myo18b, Sox1, Pthlh, Cast, Zfp641,
Picalm, Atp2b4, Mapk9, Cetn2, Aak1, Dmc1, Myoz2, Map3k8, Tmem35b, Trim44, Tmprss11a, Sccpdh, Kctd18, Btla, C21ORF91, Slc15a2, Slc4a1, Atl1, Six4, Cenpk, Frem2, Hypk, Lgi2, Ehd1, Dpysl5,
Ptgs1, Tfam, Kcnab1, Slc2a13, Dsp, Maoa, Gpr107, Uba2, Tlk1, Ptgfr, Prr16, Tshz2, Lsm11, Gabarapl2, Syt2, Lats2, Ostm1, Ano3, Otogl, Synj2, Zc3h12b, Deptor, MSANTD3-TMEFF1, Fbxo11, Slc30a7,
Ifi209, Ttc33, Bnc2, Spty2d1, Slc25a16, Tsga10, Rbl2, Bcl11a, Lypd6, Ptges3, Lrit1, Cfl2, Glg1, Ribc1, Epha8, C6ORF132, Sestd1, Hes2, Yy1, Zscan22, Lcor, Rassf6, Impg1, Cyld, Cdrt4,
Adam19, Mpv17l, Rbm26, Pip5k1b, Eda2r, Septin3, Fign, Oxr1, Ston1, Sfpq, Sgcb, St6gal1, Tmcc1, Ccdc62, Arhgef6, KIAA2026, Tmprss11b, Zkscan8, Elmod2, Slc7a1, Slc7a2, Wwc2, Spcs3, Veph1, Macc1, Mcts1,
Inpp5b, Ubxn4, Lix1, Pou4f1, Cybb, Nfil3, Pbld1, Mcur1, Actbl2, Kdsr, Spata13, Ppp3cb, Gas7, Pmp2, Papss2, Prpf4b, KIAA1211, Ptar1, Mat2a, Ccsap, Ell2, Fbxo9, Prrt4, Asb8, Dazl,
Sytl4, Pex5, PCDH11Y, Pde4d, Sacm1l, Fgf9, Slc1a1, Samd9l, Hook3, Cnot4, SPATA12, Kcmf1, Syt9, Ube2a, Coa3, R3hdml, Ano2, Csrnp3, Gk, Ccdc82, Abhd5, Tmem52b, HIST1H2BD, Megf10, Atp7b,
Hrnr, Pacrgl, Tmed5, Gk5, Cdc50a, C8ORF37, Klf12, Ms4a4a, Cnot6, Myo1b, TTC30A, Dlgap1, Hipk2, Wsb2, Cyrib, Adgrf5, Srsf10, Slc13a1, Sp4, Hspa1l, Ube2f, Snx18, Mysm1, C1ORF116, Clcn5,
Ifi204, Zfyve9, Ccdc50, Mef2c, Tlcd4, Inpp5f, Pou6f1, Apool, Syncrip, Pcsk1, Pde7b, Gpr180, Scn9a, Fbxl20, Tex261, Rpgrip1l, Lrrc32, Slc6a15, Ube2ql1, Slc14a1, USP6, Arhgef12, Cdk6, Mtap, Tnfrsf4,
Ttc28, Ralgps2, Uhrf2, Elk4, Hps3, Selenoi, Ajap1, DAZ2, Nrg3, Arhgef33, Timm8a1, Tent5c, Ric8b, Bend6, Casp2, Tnpo1, Pcdha8, Ttn, Ssh2, Nexn, Sf3b1, Dok6, Samd12, Ap1g1, Pik3c2g,
Pcdha7, Eif4e3, Notch3, Kdm4c, Itgav, Zc3h12d, Brwd3, Pde11a, Usp5, Rcbtb1, Asap1, Fbxo32, Dcaf10, Herc2, CNTNAP3B, Ildr2, Sft2d3, Snx5, Rab2b, Map2, Asb15, Lrat, Mfap3l, Tfrc, Stk24,
Fam107b, EPPIN-WFDC6, Ola1, Nup160, Phip, Pparg, GTF2H2C, Lsamp, Epb41l4b, Spta1, Pkn2, Atosa, Cdk19, Dact1, Larp4, Ralgapb, Ppp1r9a, Tmem123, Kat6a, Arih1, Cyb5r3, Epc1, C15ORF52, Map4k4, Rest,
Pcdhac2, Syt10, Nrbp2, Kank4, Mier3, Zfp787, Orc3, Sox30, Ncbp2, Cldn22, Prrg1, Cd8a, Mxd4, Tada3, Mbnl3, Erg, Ikbip, Kdm7a, Mapk14, Ago4, Cited2, Bdp1, Col6a6, Klhl13, Gna13,
Pck2, Ephb1, Ndfip2, Zbtb11, Zhx1, Rptor, Ntf3, Sh2b3, C2cd2, Gpr82, Hoxb9, Plxdc2, Pnkd, Cadps2, TVP23C-CDRT4, Tmem140, Ifit2, Abi2, Klhl15, Mapk7, Yod1, Rcor1, Ppat, Taf5, Hlcs,
Nacc2, Fam120a, Frk, Pcdha11, Nufip2, Ddx54, Mbip, Etv1, Prelp, Pwwp2a, Mllt3, Hhla1, Hif3a, Ube2k, Usp9x, Slc9d1, Eno2, Ppp4r4, Chml, Frs2, Wdfy1, Fktn, Nme8, Arid2, Itprid2,
Shank2, Nanp, Ccser1, Jazf1, Rab11fip2, Myzap, Exoc8, Il12b, Cntnap2, C1ORF198, Plekhg7-ps1, Bean1, Gpt2, Wdr48, Bag2, Dnajb9, Kbtbd2, Mr1, Ptprd, Rnf7, Stxbp5l, Ptger3, Tab3, Zxda, Pawr,
Cadm3, Mfap5, C10ORF76, Vps4b, Zfhx4, Ankrd28, Cox10, Ypel5, Bclaf3, Meis1, Unc13c, Cyp4x1, Necab1, Marf1, Chn2, Pasd1, Dtna, Sdhaf1, Nfib, Fat3, Thbs2, Lingo3, Zfp148, Sncaip, Cald1,
Kif2a, Rgs7bp, Gspt2, Matr3, Crk, Amot, Cxcl9, Fam135b, Nipsnap3a, Fam53c, Tbc1d30, Entpd7, Fasl, Rag1, Pcdhga4, Wnk3, Olfm3, Camsap1, Pcdha4, Slc25a24, Chic1, Eif2a, ZNF862, Bloc1s5, Irgq,
Fmnl3, Trps1, C9ORF163, Pcdh15, Kbtbd7, Lclat1, Glul, Edn3, Tusc3, Rflnb, Gnao1, Afap1l1, Wif1, Myt1l, Tagap, Camk2d, Nfat5, Msn, Hgsnat, Eif5, Tcea1, Ahrr, Cyp1a1, Tbl1x, Gfra1, Stat6,
Ss18l1, Tnfsf15, Oxtr, Zfp655, Tlr4, Mpzl2, Trim37, Btaf1, Snapc1, Jak1, Kctd19, Eif4e, Hspa12a, Il18rap, Zbtb21, Brip1, Csnk1g1, RBM23, Map4k5, Ankrd40, Purb, Ndufa1, Tarbp2, Insr, Nf1,
Sanbr, Trhde, Erich1, Piga, Pde3a, Gpr158, Trim35, Ankrd12, Isx, Enah, Helz, Synpr, F8, Anxa11, Slc34a2, Tmtc3, Samd4, Lrp12, Gmnc, Cep57l1, Ube2v1, Cd44, Sec62, Mkln1, Nedd4,
Smco1, Slc25a31, Sim1, Pip4p2, Tusc1, Zxdb, Slc1a2, Ubqln1, ZNF275, Armc9, Pclo, Gpc1, FUT10, Fam76b, Cisd2, TMEM189-UBE2V1, Rnf144a, Atf7, Adgrg6, Cd93, Snrpg, Ldoc1, C5ORF51, Pknox2, Cdhr1,
Tpm3, Wbp2nl, Cmpk1, Impa1, Ptafr, Cdv3, Ctdspl2, Dennd5b, Rnf111, Sema4c, Zfp652, Ebf1, Rora, Otud4, Hoxa10, Birc3, Dync2i1, Oma1, Cntn3, Sgtb, Alkal2, Kif11, Acvr2a, Rad18, Ucp3,
Zfp451, C11ORF87, Dph6, Synj2bp, Zcchc2, Slc71a2, Stxbp4, Gabrb3, Gimap1, Jarid2, Gcm1, Itpr2, SSX2, Shprh, Med12l, Sema3a, Rps6ka6, Il13ra1, Ksr2, Ube2w, Grap2, Tmem47, Slc46a2, Mctp2, Myocd,
PRR23B, Gabbr1, Stk35, Il23r, Mnx1, Map3k5, Hecw2, Inhba, Gab1, Bcat1, Lpgat1, Gpr12, KRBOX1, Grm5, Dio2, Tnrc6b, Dsg1a, Fcrla, Foxj3, Ipo9, Moap1, Pigk, Plcxd3, Lims1, Pla2g12a,
Perp, Slc5a3
